# abnormal cerebellum vermis lobule VI morphology

Organism: Mus musculus
Source: Mouse Genome Informatics, Mammalian Phenotype annotations of single-gene genotypes

any structural anomaly of the lobule found just caudal to lobule V

Genes whose perturbation gives this phenotype (2):
- Arcn1 (archain 1): Arcn1<nur17>/Arcn1<nur17> PMID:20502676
- Gabrb3 (GABRB3, gamma-aminobutyric acid type A receptor subunit beta 3): Gabrb3<tm1Geh>/Gabrb3<tm1Geh> PMID:17983671

Identifier: MP:0009994
Synonyms: abnormal declive lobule morphology
Parent terms: is a abnormal cerebellum posterior vermis morphology; is a abnormal cerebellum vermis lobule morphology
